Gene set: Abnormal Thoracic Cage Shape (MP:0010099)
Species: Mus musculus
Database: Enrichr library KOMP2 Mouse Phenotypes 2022
Set type: genes associated with a phenotype
Resource: https://www.mousephenotype.org/

Genes (10):
Fgf20, Csmd1, Tmem60, Tm9sf4, Vps33b, Tmem47, Sik3, Rras2, Wiz, Duoxa2
